# Noonan syndrome 6

Organism: Xenopus laevis
Source: Alliance of Genome Resources disease annotations
Evidence codes: IEA electronic annotation

A Noonan syndrome that has material basis in heterozygous mutation in the NRAS gene on chromosome 1p13.

Associated genes (1):
- nras.L (neuroblastoma RAS viral (v-ras) oncogene homolog L homeolog): implicated via orthology, IEA based on NRAS (Hsa)

Identifier: DOID:0060584
Synonyms: NS6
Parent terms: is a autosomal dominant disease; is a Noonan syndrome
